NIMA-related kinase 1 (NEK1)
Therapeutic Target Database, literature-reported target

Gene: NEK1
Synonyms: Serine/threonine-protein kinase Nek1; Renal carcinoma antigen NY-REN-55; NimA-related protein kinase 1; Never in mitosis A-related kinase 1; KIAA1901
EC number: EC 2.7.11.1
Function: Phosphorylates serines and threonines, but also appears to possess tyrosine kinase activity. Involved in DNA damage checkpoint control and for proper DNA damage repair. In response to injury that includes DNA damage, NEK1 phosphorylates VDAC1 to limit mitochondrial cell death. May be implicated in the control of meiosis (By similarity). Involved in cilium assembly.

Drugs by highest clinical status
Investigative: PMID20936789C31 (inhibitor)
